Isw1 complex
Dictyostelium discoideum, Gene Ontology annotations

A protein complex that contains an Isw1 subunit from the ISWI-family of ATPases and acts to modify chromatin structure.

Identifier: GO:0016587
Parent terms: is a ISWI-type complex
Aspect: cellular component
Evidence codes: ISS sequence or structural similarity

Genes annotated directly (1):
- isw (ATP-dependent chromatin-remodelling factor): part of, ISS
